PD233911
Homo sapiens, Probes & Drugs

Targets (5):
- LMNA (lamin A/C): biochemical pActivity 4.95
- MAPK1 (mitogen-activated protein kinase 1): biochemical pActivity 4.75
- MAPT (microtubule associated protein tau): biochemical pActivity 4.75
- TP53 (tumor protein p53): biochemical pActivity 6.58
- RORC (RAR related orphan receptor C): biochemical pActivity 4.68
